Alpha Cell Pancreatic Islet Human
Homo sapiens, Enrichr library CellMarker 2024

Set type: marker genes of a cell type
Resource: http://bio-bigdata.hrbmu.edu.cn/CellMarker/

Genes (91):
- ADORA2A (adenosine A2a receptor)
- AKAIN1 (A-kinase anchor inhibitor 1)
- ARRDC4 (arrestin domain containing 4)
- ASPH (aspartate beta-hydroxylase)
- ASXL3 (ASXL transcriptional regulator 3)
- ATG7 (autophagy related 7)
- ATL2 (atlastin GTPase 2)
- BAZ2B (bromodomain adjacent to zinc finger domain 2B)
- BSCL2 (BSCL2 lipid droplet biogenesis associated, seipin)
- CAMK2G (calcium/calmodulin dependent protein kinase II gamma)
- CD36 (CD36 molecule (CD36 blood group))
- CDS2 (CDP-diacylglycerol synthase 2)
- CEL (carboxyl ester lipase)
- CERCAM (cerebral endothelial cell adhesion molecule)
- CLU (clusterin)
- DPP4 (dipeptidyl peptidase 4)
- EGFL7 (EGF like domain multiple 7)
- ELL2 (elongation factor for RNA polymerase II 2)
- EPG5 (ectopic P-granules 5 autophagy tethering factor)
- EPHX2 (epoxide hydrolase 2)
- ETFDH (electron transfer flavoprotein dehydrogenase)
- F10 (coagulation factor X)
- FAM110B (family with sequence similarity 110 member B)
- FGF12 (fibroblast growth factor 12)
- FSTL5 (follistatin like 5)
- FXYD5 (FXYD domain containing ion transport regulator 5)
- GADD45G (growth arrest and DNA damage inducible gamma)
- GCG (glucagon)
- GLS (glutaminase)
- GPR119 (G protein-coupled receptor 119)
- GRIA3 (glutamate ionotropic receptor AMPA type subunit 3)
- HIGD1A (HIG1 hypoxia inducible domain family member 1A)
- HMGB2 (high mobility group box 2)
- HMGB3 (high mobility group box 3)
- HNRNPA3 (heterogeneous nuclear ribonucleoprotein A3)
- HPS1 (HPS1 biogenesis of lysosomal organelles complex 3 subunit 1)
- HSD17B14 (hydroxysteroid 17-beta dehydrogenase 14)
- HTR1F (5-hydroxytryptamine receptor 1F)
- IRX2 (iroquois homeobox 2)
- ITPK1 (inositol-tetrakisphosphate 1-kinase)
- KCNMA1 (potassium calcium-activated channel subfamily M alpha 1)
- KL (klotho)
- KLHL41 (kelch like family member 41)
- KPNA6 (karyopherin subunit alpha 6)
- LOXL4 (lysyl oxidase like 4)
- LRATD1 (LRAT domain containing 1)
- MBOAT2 (membrane bound glycerophospholipid O-acyltransferase 2)
- MCOLN3 (mucolipin TRP cation channel 3)
- MLLT11 (MLLT11 transcription factor 7 cofactor)
- MRC1 (mannose receptor C-type 1)
- MYBPHL (myosin binding protein H like)
- NAA20 (N-alpha-acetyltransferase 20, NatB catalytic subunit)
- OGT (O-linked N-acetylglucosamine (GlcNAc) transferase)
- PALLD (palladin, cytoskeletal associated protein)
- PDE4DIP (phosphodiesterase 4D interacting protein)
- PDZK1 (PDZ domain containing 1)
- PLAAT3 (phospholipase A and acyltransferase 3)
- PLCE1 (phospholipase C epsilon 1)
- PLOD2 (procollagen-lysine,2-oxoglutarate 5-dioxygenase 2)
- PMM1 (phosphomannomutase 1)
- PNISR (PNN interacting serine and arginine rich protein)
- POPDC3 (popeye domain cAMP effector 3)
- PRKCE (protein kinase C epsilon)
- PTPN2 (protein tyrosine phosphatase non-receptor type 2)
- RAB3C (RAB3C, member RAS oncogene family)
- RAPSN (receptor associated protein of the synapse)
- RSAD2 (radical S-adenosyl methionine domain containing 2)
- SETD2 (SET domain containing 2, histone lysine methyltransferase)
- SGCZ (sarcoglycan zeta)
- SLC38A4 (solute carrier family 38 member 4)
- SLC9D1 (solute carrier family 9 member D1)
- SLF2 (SMC5/6 complex localization factor 2)
- SMIM24 (small integral membrane protein 24)
- SNU13 (small nuclear ribonucleoprotein 13)
- SORT1 (sortilin 1)
- SPATC1L (spermatogenesis and centriole associated 1 like)
- SPOCK3 (SPARC (osteonectin), cwcv and kazal like domains proteoglycan 3)
- SRBD1 (S1 RNA binding domain 1)
- SREK1 (splicing regulatory glutamic acid and lysine rich protein 1)
- STARD3 (StAR related lipid transfer domain containing 3)
- TBC1D30 (TBC1 domain family member 30)
- TENT5A (terminal nucleotidyltransferase 5A)
- TMEM236 (transmembrane protein 236)
- TTC39A (tetratricopeptide repeat domain 39A)
- TTR (transthyretin)
- UBA2 (ubiquitin like modifier activating enzyme 2)
- UBQLN1 (ubiquilin 1)
- UQCC1 (ubiquinol-cytochrome c reductase complex assembly factor 1)
- VGF (VGF nerve growth factor inducible)
- WDR37 (WD repeat domain 37)
- YIPF2 (Yip1 domain family member 2)
